negative regulation of DNA methylation (GO:1905642)
Homo sapiens, miEAA, GO Annotations indirect mature

microRNAs (110):
- hsa-miR-199b-3p
- hsa-miR-2052
- hsa-miR-1178-5p
- hsa-miR-6766-5p
- hsa-miR-1250-3p
- hsa-miR-218-5p
- hsa-miR-16-5p
- hsa-miR-6735-5p
- hsa-miR-1293
- hsa-miR-5047
- hsa-miR-199a-3p
- hsa-miR-3153
- hsa-miR-671-5p
- hsa-miR-6745
- hsa-miR-4526
- hsa-miR-26a-2-3p
- hsa-miR-374a-5p
- hsa-miR-30c-1-3p
- hsa-miR-30d-3p
- hsa-miR-6733-5p
- hsa-miR-5189-3p
- hsa-miR-3121-5p
- hsa-miR-616-3p
- hsa-miR-6873-5p
- hsa-miR-3143
- hsa-miR-6716-5p
- hsa-miR-92a-2-5p
- hsa-miR-4632-5p
- hsa-miR-6730-3p
- hsa-miR-185-3p
- hsa-miR-3942-3p
- hsa-miR-1227-3p
- hsa-miR-6878-5p
- hsa-miR-541-3p
- hsa-miR-193a-3p
- hsa-miR-6813-5p
- hsa-miR-26a-1-3p
- hsa-miR-4778-5p
- hsa-miR-3660
- hsa-miR-4699-3p
- hsa-miR-1301-3p
- hsa-miR-4660
- hsa-miR-8085
- hsa-miR-6748-5p
- hsa-miR-6871-5p
- hsa-miR-484
- hsa-miR-30c-2-3p
- hsa-miR-4741
- hsa-miR-654-5p
- hsa-miR-3129-5p
- hsa-miR-6833-3p
- hsa-miR-6719-3p
- hsa-miR-192-5p
- hsa-miR-6739-5p
- hsa-let-7d-5p
- hsa-miR-636
- hsa-miR-30e-3p
- hsa-miR-4768-5p
- hsa-miR-17-5p
- hsa-miR-183-3p
- hsa-miR-4668-5p
- hsa-miR-520f-3p
- hsa-miR-7974
- hsa-miR-3184-5p
- hsa-miR-4452
- hsa-miR-6759-3p
- hsa-miR-320b
- hsa-miR-6788-5p
- hsa-miR-320a-3p
- hsa-miR-624-3p
- hsa-miR-4670-3p
- hsa-miR-1180-3p
- hsa-miR-302c-5p
- hsa-miR-6769a-5p
- hsa-miR-363-5p
- hsa-miR-6134
- hsa-miR-3918
- hsa-miR-4753-3p
- hsa-miR-3127-5p
- hsa-miR-4483
- hsa-miR-130b-5p
- hsa-miR-9500
- hsa-miR-4436b-3p
- hsa-miR-215-5p
- hsa-miR-6879-5p
- hsa-miR-6895-5p
- hsa-miR-450b-5p
- hsa-miR-6769b-5p
- hsa-miR-30a-3p
- hsa-miR-450a-1-3p
- hsa-miR-6809-3p
- hsa-miR-106a-3p
- hsa-miR-6850-3p
- hsa-miR-6731-5p
- hsa-miR-6756-5p
- hsa-miR-129-1-3p
- hsa-miR-423-5p
- hsa-miR-6085
- hsa-miR-6743-3p
- hsa-miR-4675
- hsa-miR-129-2-3p
- hsa-miR-27a-3p
- hsa-miR-335-5p
- hsa-miR-302c-3p
- hsa-miR-142-3p
- hsa-miR-6832-3p
- hsa-miR-27b-3p
- hsa-miR-5681a
- hsa-miR-7843-5p
- hsa-miR-3926
